# condensed chromosome

Organism: Danio rerio
Source: Gene Ontology annotations
Aspect: cellular component
Evidence codes: IBA biological aspect of ancestor; IDA direct assay; IEA electronic annotation

A highly compacted molecule of DNA and associated proteins resulting in a cytologically distinct structure.

Genes annotated directly (7):
- brd4 (bromodomain containing 4): located in, IDA PMID:18498094
- banf1 (barrier to autointegration nuclear assembly factor 1): is active in, IBA
- ncapg (non-SMC condensin I complex, subunit G): is active in, IBA | located in, IDA PMID:19586528
- mki67 (marker of proliferation Ki-67): is active in, IBA
- cdc14b (cell division cycle 14B): located in, IDA PMID:21177342
- tmpoa (thymopoietin a): located in, IDA PMID:12734396
- smc2 (structural maintenance of chromosomes 2): is active in, IBA | located in, IEA

Further genes annotated to more specific terms (55):
- apc (APC regulator of WNT signaling pathway)
- aurkb (aurora kinase B)
- bub1 (BUB1 mitotic checkpoint serine/threonine kinase)
- bub1ba (BUB1 mitotic checkpoint serine/threonine kinase Ba)
- bub3 (BUB3 mitotic checkpoint protein)
- cenpe (centromere protein E)
- cenpi (centromere protein I)
- cenpo (centromere protein O)
- cenpt (centromere protein T)
- clasp2 (cytoplasmic linker associated protein 2)
- dctn1b (dynactin subunit 1b)
- dsn1 (DSN1 component of MIS12 kinetochore complex)
- dync1li1 (dynein, cytoplasmic 1, light intermediate chain 1)
- dync1li2 (dynein, cytoplasmic 1, light intermediate chain 2)
- firrm (fignl1 interacting regulator of recombination and mitosis)
- gpatch11 (G-patch domain containing 11)
- hormad1 (HORMA domain containing 1)
- kntc1 (kinetochore associated 1)
- lrwd1 (leucine-rich repeats and WD repeat domain containing 1)
- meaf6 (MYST/Esa1-associated factor 6)
- mei4 (meiosis-specific, MEI4 homolog (S. cerevisiae))
- ncapd2 (non-SMC condensin I complex, subunit D2)
- ndc80 (NDC80 kinetochore complex component)
- ndel1a (nudE neurodevelopment protein 1-like 1a)
- ndel1b (nudE neurodevelopment protein 1-like 1b)
- nsmce1 (NSE1 component of SMC5/6 complex)
- nuf2 (UF2 component of NDC80 kinetochore complex)
- pafah1b1a (platelet-activating factor acetylhydrolase 1b, regulatory subunit 1a)
- pafah1b1b (platelet-activating factor acetylhydrolase 1b, regulatory subunit 1b)
- phf2 (PHD finger protein 2)
- plk2a (polo-like kinase 2a (Drosophila))
- pmf1 (polyamine modulated factor 1)
- rad50 (RAD50 homolog, double strand break repair protein)
- rad9a (RAD9 checkpoint clamp component A)
- rad9b (RAD9 checkpoint clamp component B)
- rnf212 (ring finger protein 212)
- seh1l (SEH1-like (S. cerevisiae))
- sgo2 (shugoshin 2)
- shoc1 (shortage in chiasmata 1)
- si:ch211-161h7.4 (si:ch211-161h7.4)
- si:ch211-199g17.9 (si:ch211-199g17.9)
- si:dkey-119f1.1 (si:dkey-119f1.1)
- si:dkey-225f5.4 (si:dkey-225f5.4)
- ska1 (spindle and kinetochore associated complex subunit 1)
- ska2 (spindle and kinetochore associated complex subunit 2)
- ska3 (spindle and kinetochore associated complex subunit 3)
- smc5 (structural maintenance of chromosomes 5)
- spc24 (SPC24 component of NDC80 kinetochore complex)
- spdl1 (spindle apparatus coiled-coil protein 1)
- spout1 (SPOUT domain containing methyltransferase 1)
- sycp1 (synaptonemal complex protein 1)
- ttk (ttk protein kinase)
- znf207a (zinc finger protein 207, a)
- znf207b (zinc finger protein 207, b)
- zwilch (zwilch kinetochore protein)

Identifier: GO:0000793
Parent terms: is a chromosome
Child terms with annotated genes: condensed chromosome, centromeric region (43); condensed nuclear chromosome (9); Smc5-Smc6 complex (3)
